Organism: Homo sapiens
Source: Enrichr library BioPlex 2017
Set type: proteins that physically interact with the named protein or belong to its complex
Resource: http://bioplex.hms.harvard.edu/

Genes (21):
- RCAN1 (regulator of calcineurin 1)
- ESS2 (ess-2 spliceosome associated protein)
- PDHB (pyruvate dehydrogenase E1 subunit beta)
- PPP3CC (protein phosphatase 3 catalytic subunit gamma)
- KLRG2 (killer cell lectin like receptor G2)
- RCAN3 (regulator of calcineurin 3)
- ARHGAP22 (Rho GTPase activating protein 22)
- NFATC1 (nuclear factor of activated T cells 1)
- CRTC2 (CREB regulated transcription coactivator 2)
- FCGR2A (Fc gamma receptor IIa)
- PABIR1 (PP2A Aalpha (PPP2R1A) and B55A (PPP2R2A) interacting phosphatase regulator 1)
- SMPD3 (sphingomyelin phosphodiesterase 3)
- IGFBP6 (insulin like growth factor binding protein 6)
- DGUOK (deoxyguanosine kinase)
- NUFIP1 (nuclear FMR1 interacting protein 1)
- PPP3CA (protein phosphatase 3 catalytic subunit alpha)
- TMEM200A (transmembrane protein 200A)
- DEFA1 (defensin alpha 1)
- CDR2 (cerebellar degeneration related protein 2)
- RCAN2 (regulator of calcineurin 2)
- SRBD1 (S1 RNA binding domain 1)

Gene set: PPP3R1
